Jmjd1c (jumonji domain containing 1C)
Mus musculus, TFLink, small-scale evidence

Targets (1):
- Cyp17a1 (cytochrome P450, family 17, subfamily a, polypeptide 1): inferred by curator [TRRUST]; PMID 29087512, 20530532
